Organism: Homo sapiens
Source: Enrichr library ARCHS4 TFs Coexp
Set type: genes whose expression correlates most with the named gene across public RNA-seq samples
Resource: http://amp.pharm.mssm.edu/archs4

Genes (299):
USF1 LOXL2 CYTH3 BPNT1 ITGB5 NOX4 NEDD9 RPS2P45 RP11-350G24.2 EFEMP2 HINT3 PTPN14 PCDHB1 NID2 RSRC1 AC091493.1 GCM1 LHFPL2 LAMC1 SEC24D PXDN RSKR HEPACAM CEMIP IGFBP4
RP11-43P5.1 EXT1 TRIM72 UBE2Z ZC2HC1C KXD1 HEG1 HTATSF1P1 SH3PXD2A ZNF688 HNRNPA1P54 LRP1 SH2B3 CCDC80 TGFBI CDC42EP3 MRC2 MYOF FOXK1 KIRREL1 ABC7-42418200C9.1 MMP2 AVL9 CHST5 NABP1
NTN4 PCDHA5 GALNT10 CDC42SE1 TPM4 DNASE1 ZNF414 MORC2 ATAD3C ADAMTS2 SLC25A48 CAVIN1 DCUN1D3 SEMA7A SDC3 MAN2B2 POM121L9P COL8A1 SYDE1 NEK9 NIBAN2 ITGBL1 ZBTB38 NFIC SCARF2
CRIM1 COL5A1 ME2 RP11-358L22.2 MICAL2 SLC35E1 PRCP DDR2 RPSAP48 TACC1 COL1A1 NCOR2 PHC3 EHD2 ARPIN PCDHGB5 RP11-354K4.1 UBTFL9 FSTL1 SLC60A2P1 GNPTAB NEK6 ABL2 KLLN MAVS
GREM1 TGFBR2 SYCP3 AHRR RNASEH2B LTBP2 TIMP2 LASP1 EEF1A1P31 LRRC37A ZNF66 LOXL1 PHRF1 HIPK2 MMP14 RP3-455H14.1 TGFB1 CALD1 ZNF469 CDH11 RAB12 FMR1 SLITRK4 DLC1 SFI1
ENG MARVELD2 ZSWIM1 CD47 LAMA4 MYO3B SCAND2P GDNF SRGAP1 EMILIN1 TRAM2 RPS3AP46 FOXP1 RP11-382J24.2 TIPE1 FMNL3 SMAD3 RREB1 CACNA1A HMGN1P14 PDE11A CKAP4 EMX2 GPR85 CSF2RA
TTC28 RNF150 MYO10 OSMR TTC39C GDPGP1 FRMD6 ITPRIPL2 SCUBE1 FKBP9P1 NDST1 SPATA4 PPP1R18 KCNJ3 ITGA5 TFE3 PPARD ANKRD52 PDGFA PLD5 MXRA8 CCND1 IRF2BPL B4GALT1 NOG
BCDIN3D PDGFRB ITGB1 MVP TRIM56 CREB3L1 DNAJB5P1 GAS6 RP11-113I24.1 FKBP10 TIMM50 RP11-334E6.2 MARVELD3 NIFKP4 CDKL1 RAPGEF1 CNNM2 LRP12 MTHFD2P1 FAM184B AC008686.1 Z97634.3 ZBTB20 PPM1N BTN3A2
RBMS2 TAGLN AFAP1 SULT1A1 VASN GPLD1 EVC ASAP1 PAX5 COL6A2 COL6A3 LOX LIF MYO1C TRIM41 JCAD TNFSF13B ZNF333 PARVA PALM2AKAP2 TGOLN2 RP5-928E24.4 LPAR1 SP100 FADS3
ADAMTS12 BTBD7P1 TGFB1I1 ITGA11 ALG14 ADGRA2 TLN1 DRAM1 CTHRC1 VEGFC PCDHGA12 MEMO1 RP11-820K3.2 KANK2 INHBA PTGIR ARID3A DOCK10 UBTFL11 CD248 ARHGEF12 SPOCD1 MYH9 GBP1P1 ARHGAP31
COL4A2 BMP1 PLXND1 MYLK FAM20C MAPKBP1 MLLT3 ACTN1 HS3ST1 IBA57 SHOX PLEKHA3 RHD RPGRIP1 USP27X FBN1 RP11-628J14.1 PDZD7 THBS1 FNDC3B RUNX3 NTNG1 KRTAP5-4 RP11-93O17.2 LPIN3
COL6A1 PAQR7 RP4-569D19.5 ARIH1 LAMP1 PGBD4 TRIO HOXB4 GPR35 PPARA CTD-2299E8.1 SAMD4A CCBE1 RPS6KA2 MYL9 MYO9B FBXL17 ZNF26 FLNA DAB2 TNS3 FN1 ZMAT3 KCNJ2

Set: SSH1 human tf ARCHS4 coexpression
